nickel acetate
Homo sapiens, Harmonizome dataset CTD Gene-Chemical Interactions

Link: http://ctdbase.org/detail.go?type=chem&acc=C119536
Set type: chemical
Association: gene-chemical associations by manual literature curation
Measurement: association by literature curation

Genes (20):
BAD BAX BCL2 BCL2L1 CASP3 CASP6 CASP9 EGFR FASN H2AC20 H2BC26 HSP90AB1 HSP90B1 HSPA5 HSPA8 KRT18 NRG1 P4HB UBE2A UBE2E1
